Organism: Homo sapiens
Source: Orphanet rare diseases and associated genes

Associated genes (1):
- DSP (desmoplakin): disease-causing germline mutation(s), PMID:11063735

Disease: Carvajal syndrome
A rare genetic ectodermal dysplasia syndrome characterized by woolly hair (presenting at birth), palmoplantar keratoderma (developing in the first year of life) and dilated cardiomyopathy with predominant left ventricle involvement (developing in childhood) which can lead to life-threatening heart failure in childhood or adolescence.
Identifier: ORPHA:65282
Parent terms: is a Syndrome associated with dilated cardiomyopathy; is a Ectodermal dysplasia syndrome; is a Autosomal recessive disease with focal palmoplantar keratoderma as a major feature; is a Syndrome with woolly hair; is a Rare disease with odontological manifestation
